autosomal recessive limb-girdle muscular dystrophy type 2H
Rattus norvegicus, Rat Genome Database disease ontology annotations

An autosomal recessive limb-girdle muscular dystrophy that has material basis in mutation in the gene encoding tripartite motif-containing protein-32 (TRIM32) on chromosome 9q.

Identifier: DOID:0110282
Synonyms: LGMD2H; LGMDR8; limb-girdle muscular dystrophy due to TRIM32 deficiency; limb-girdle muscular dystrophy type 2H; muscular dystrophy Hutterite type; sarcotubular myopathy
Parent terms: is a autosomal recessive limb-girdle muscular dystrophy
Evidence codes: ISO sequence orthology; ISS sequence or structural similarity

Genes annotated directly (3):
- Astn2 (astrotactin 2): ISO from ClinVar PMID:25741868
- Trim32 (tripartite motif-containing 32): ISO from CTD; ISO from OMIM; ISS from MouseDO
- Slc35d1 (solute carrier family 35 member D1): ISO from ClinVar PMID:25741868
